mantle zone of r9Ve
Mus musculus, Enrichr library Allen Brain Atlas

Set type: genes expressed above or below the brain average in a brain structure
Resource: http://www.brain-map.org/

Up-regulated or higher (301):
Pcsk4, Cblif, Osbpl1a, Gpr22, H3c8, Tinag, P2rx2, Tmem225, Pax8, Nfatc2ip, Cdh15, Plekhg2, Tshb, Hyls1, Dao, Or13d1, Hjv, Tas2r146-ps1, Gdpd3, Mrps6, Plin2, Spint4, Slc40a1, Hoxb3, Ca13,
Taf5, Stk4, Ak8, Rhod, Creb3l2, Cep70, C1ORF52, Gdpd4, Slc39a6, Plac8, Zan, Mrrf, Nynrin, Commd8, C12ORF71, Lrrc34, Ctsk, Cul4b, Cd177, Pgpep1l, Foxo4, Hoxc9, Sall3, Slc6a13, Ahsg,
Tcp11x2, TAS2R41, Gprin2, Rilp, Zbtb7c, Taar9, Ubqln2, Stil, Stk17b, Lrriq4, Il36b, Igfbp3, Ptch1, Ggn, Lhfpl3, Ebf1, Kcna5, Atg14, Uba1, Mybpc3, Stat5a, Fzd4, Vsig10l, Hus1, Lhx1,
Nrl, Wfdc8, Tmem171, Slc27a2, Phgdh, Crls1, A4galt, Fgl1, Clec1a, Uaca, Leprot, Hoxa5, Tie1, Mgam, Or51e1, Rgs10, Alms1, Ghrh, Chrna1, Gfus, Adam7, Hoxa2, Xpnpep2, Marchf3, Olig3,
Tmprss4, Ankrd60, C16ORF62, Sat2, Tas2r138, Ubxn7, Mzt1, Phf6, Hoxc5, Abcc9, Kdm5d, Slco1c1, Slc6a16, Znrf4, Nfam1, Angptl6, Pax7, Klf1, Prss42, Ankrd61, Zfp846, Hoxb2, Asb2, Bpifa3, Tmprss11a,
Ehd4, Kat5, Timm17a, Phox2b, Ywhaz, Apoa5, Gpx5, Topors, Shc4, Gjb3, Tmc7, Itpr2, Tmem190, Cenpk, Aldh1a2, C12ORF73, Tyms, Il21, Fam174a, Ghr, G6pdx, Dynlt2b, Pbk, A2m, Ccr2,
Prpf3, Cth, Slc39a11, Etv3, Nphs2, C6ORF118, Nus1, Tsc1, Folr1, Klkb1, St8sia4, Gsto1, Rgn, Fktn, Txn1, Myom1, Svopl, Tbc1d5, Sh2d4a, Pcdhb2, Adamts5, Il17d, Ift74, Tlr5, Stk36,
Cimip2b, Krt81, Hoxb6, Mier3, Iqcf5, Cep68, Galnt12, Pnpla5, Olr1, Il12rb1, Ints11, Rasgrp3, Hoxa4, Fyttd1, Ctnna3, Ubxn10, Pkd1l3, Ebf3, Cd80, Hoxc4, Pkn3, Prss21, C17ORF97, C2cd4a, C1ORF146,
Wfdc9, Hectd3, Tmco5a, Msgn1, Plk3, Helt, Glipr2, Tm2d1, Emp1, Hoxc6, Hoxb5, Aif1, Nrm, Mvd, Lig1, Npff, Mylk, Bivm, Adam32, Bcar1, Mpz, ZNF251, AKR1C4, Mr1, Asb12,
Zkscan2, Patl2, Pax4, Dytn, Hcrtr2, Mecp2, Bhmt2, Spz1, Art5, Tmem43, Lrit2, Crispld2, Zbtb49, F11, C16ORF58, Kl, Mfsd2b, Phkg1, Wfikkn1, Klhl25, Mavs, Lsp1, Phox2a, Chrnb1, Rnf168,
Cln8, Scara5, Pate2, Kcna7, Ccdc82, Bcan, Xpo5, Foxi2, Abca9, Gen1, Gabrr2, Spata22, Wnt16, Tcirg1, Cyp2r1, Sod3, Ahnak, Cpvl, Mfap5, Agr2, F2rl2, Dnai2, Cngb3, Mospd3, Prg3,
Tagln2, Slc23a3, Loxl2, Slc18a3, Zic3, Ing1, Ttc34, Cdh1, Hmx1, Pkd1l2, Galr1, Clu, Nmu, Jak3, Ryr3, Mbd3l1, Nmral1, Sigirr, Caps2, Mybl1, Tbx6, Ptpn7, Hmgcll1, Gemin5, Mat1a,
Vrtn

Down-regulated or lower (300):
Aamp, Abhd16a, Actg1, Adipoq, Agpat5, Ahsa1, Airim, Akap10, Alas1, Aldh18a1, Anapc4, Angel2, Apba3, Api5, Apip, Arcn1, Arid1b, Arid3b, Armcx2, Atad1, Atg13, Atp11b, Atp1b1, Atp6v0d1, Rad54l,
Atxn7l1, Avpi1, B3galnt1, Bank1, Bbs4, Blk, Bod1, Borcs5, Brms1l, Brox, Btbd6, Btg2, Bzw1, C11ORF96, C12ORF10, C5ORF30, C6ORF62, C7ORF43, Ca4, Cd99l2, Cdc42ep2, Cdca7, Cert1, Chaf1b, Chd3,
Chmp7, Cilk1, Cnga2, Cnot1, Cnot10, Cog2, Cog8, Commd3, Comt, Copb1, Cort, Cox7a2, Csnk1e, Ctsh, Cybb, Cyc1, CYP3A5, Cyp46a1, Dab1, Dcaf1, Dcaf12, Ddx24, Ddx39b, Deaf1, Dgkg,
Dhx30, Dis3l2, Dnajb11, Dnajc10, Dnajc15, Dnajc4, Dolpp1, Dtx2, Dusp19, Dync1li1, Ect2, Edc4, Edf1, Eef1b2, Eef1g, Efcab5, Egfl7, Eif2s1, Eif3i, Eif5a, Enox1, Enpp3, Epm2aip1, Erc2, Ergic1,
Erp44, Esco1, Exosc2, Exosc7, Fabp3, Fam110a, Fam180a, Fanci, Fbxo45, Fermt2, Fgf16, Fgf3, Fis1, Fkbp1a, Fkbp3, Flad1, Flcn, Fmo2, Frat1, Gabrb2, Gal3st1, Gamt, Gapvd1, Galt, Gjb4,
Gmeb1, Gnb1, Gnpat, Gps1, Gramd1a, Gtf2a1, Guk1, Hbs1l, Hdac7, Heatr1, Herc1, Hook1, Hook2, Hsd17b10, Ift38, Il18bp, Il4, Inca1, Isca1, Ivns1abp, Kansl1, Katnal1, Kbtbd4, Kdm5b, Kti12,
Lactb2, Lix1, Llgl2, Lmbr1, Lmbrd1, Lrrn3, Luc7l, Lztr1, Mau2, Mccc2, Mcrip1, Med27, Med29, Metap1d, Mettl8, Mical2, Mis12, Mlycd, Mpdu1, Mprip, Mrps16, Mrps31, N4bp2l2, Nck2, Ndufb9,
Nectin2, Nedd4l, Nedd8, Nfu1, Nle1, Nme7, Npepps, Nsf, Nucks1, Nudc, Nup88, Nxt1, Oaf, P4ha2, Pa2g4, Pafah1b2, Pank1, Pdzd4, Pecr, Pex3, Phf23, Phlda1, Pigyl, Pkm, Plcl2,
Poglut2, Polb, Ppp1r11, Pprc1, Prkrip1, Prokr1, Prpf19, Prr12, Psmd3, Pten, Ptgs2, Ptprn2, R3hdm2, Rab24, Rab6a, Ranbp9, Rc3h1, Rchy1, Reep3, Rexo2, Rfc3, Rfwd3, Rhobtb2, Rnasek, Rnf180,
Rpl11, Rpl13, Rps21, Rps3, Rpusd1, Rrp7a, Rtn4rl1, Sdhc, Selenok, Selenow, Senp2, Senp6, Serbp1, SERPINA1, Setd4, Setx, Sap130, Sfxn2, Sgce, Sh3rf2, Slc16a13, Slc38a7, Slc39a10, Smc5, Smpd4,
Snrnp70, Sntg2, Snu13, Spats2, Spcs1, Spred1, Ssr3, St18, St3gal4, St6gal2, Stat6, Stim1, Stk16, Sugp2, Sulf2, Tbc1d13, Tdrkh, Tef, Tgfbr1, Thoc3, Tmbim6, Tmco6, Tmem183a, Trafd1, Trappc9,
Trit1, Trpt1, Tspyl1, Tubg2, Tubgcp5, Txndc5, Ube2a, Ube2h, Unc45a, Upb1, Use1, Usp4, Usp46, Vma22, Vps26a, Vti1b, Wdr5, Wwp2, Yju2, Zbtb2, Zfp410, Zfyve28, Zmynd11, ZNF169, ZNF644
